GOBP_POSITIVE_REGULATION_OF_IMMUNE_EFFECTOR_PROCESS
Homo sapiens, MSigDB 2026.2.Hs, GO biological process

positive regulation of immune effector process

Exact source: GO:0002699

Members (233):
PHB1 FFAR2 RBP4 XCL1 TAC1 MSH2 LAPTM5 EP300 TNFSF13 VAMP8 LGALS9 C2 CD1E CD81 HLA-DRB3 HTR2A PVR SOCS5 C4A SH2D1B IL2 IL4 IL1R1 SNX4 MIF
CLEC7A PCK1 USP17L2 PLA2G5 FBXO38 TNF ITGB2 CD1B RAET1L CADM1 MLH1 ANKRD17 GATA1 MIR520E CLNK HLA-E GPI CYRIB DDX60 LBP ADORA3 TLR9 RARA KIR2DL4 SHLD1
DENND1B CD80 IL18 SASH3 NCR3 TGFB1 SLC7A5 IL23A COLEC11 IL33 OPA1 KLRC2 TFRC CFB HK1 HLA-DRA HLA-DRB1 TNFSF4 FZD5 ULBP2 HLA-A MR1 ULBP3 IL1B RTN4
GALNT2 HLA-B MASP1 RSAD2 CD244 PLCG2 KLRC3 AZGP1 RIF1 DDX1 FGR ULBP1 NR4A3 SPI1 CD74 RAET1G IRF5 IL13 CD1A DNAJB9 PRKAA1 MBL2 AP1G1 IL21 GAB2
PAXIP1 CCL19 KIT KMT5B B2M RASGRP4 IL5 MYO18A NECTIN2 DHX58 ANXA1 EPHB2 CRTAM STX4 IL6 BCL10 IL17F HLA-DMB STX7 IL12RB1 PMS2 HLA-F RASGRP1 PLA2G3 SCIMP
DHX36 LACC1 DEFB131A MAP3K7 COLEC10 CD177 KLRC1 CD1C TNFRSF14 BTK ZP3 SHLD3 IL40 MIR21 CD86 SHLD2 DDX21 FADD TRAF2 PGC HSPD1 IL12B IL18R1 ARID5A C3
TBX21 SLC22A13 FCN2 CD160 PIK3C3 F2RL1 TICAM1 NOD2 KLK3 BRD2 GATA2 RIGI CFHR2 MZB1 KMT5C SIRT1 HLA-G CLCF1 CFHR1 FFAR3 KLRC4 HMCES STAP1 IL10 LILRB1
KLRC4-KLRK1 CR1 HLA-C XBP1 CFHR5 CD55 CD226 PHB2 WNT5A TYROBP HLA-H FCN1 KLRK1 VAMP7 YWHAG CD7 NLRP3 PTPRC DDRGK1 SEMA7A NFKBID MAVS IL23R CCR2 PRKCZ
TP53BP1 SECTM1 INAVA SLAMF6 RPS19 CFP LAMP1 TREM2 SLAMF1 TRIM6 NOS2 MAD2L2 MASP2 BRD4 KLRD1 IL12A NMU TNFRSF4 SPHK2 MALT1 KLHL22 ITGAM MIR520B TRAF6 C4B
STXBP1 CD1D NFKBIZ RAET1E FCN3 ZBTB1 CD46 IL17A
